Gene set: cln8
Organism: Homo sapiens
Source: Harmonizome dataset GeneRIF Biological Term Annotations
Set type: biological term
Association: gene-biological term associations from literature-supported statements describing functions of genes
Measurement: association by literature curation
ceroid-lipofuscinosis, neuronal 8 (epilepsy, progressive with mental retardation). This gene encodes a transmembrane protein belonging to a family of proteins containing TLC domains, which are postulated to function in lipid synthesis, transport, or sensing. The protein localizes to the endoplasmic reticulum (ER), and may recycle between the ER and ER-Golgi intermediate compartment. Mutations in this gene are associated with progressive epilepsy with mental retardation (EMPR), which is a subtype of neuronal ceroid lipofuscinoses (NCL). Patients with mutations in this gene have altered levels of sphingolipid and phospholipids in the brain. [provided by RefSeq, Jul 2008] (NCBI Entrez Gene Database, 2055)

Genes (3):
CLN5, CLN8, CLN6
